Transcription factor: POU6F2 (POU class 6 homeobox 2)
Species: Homo sapiens
Database: ChEA3 tissue library, colon
Content: genes co-expressed with the factor in samples of this tissue

Co-expressed genes (300):
AL354828.1, CYP1A2, SVOP, RPS6P20, NOX5, LINC03042, CA6, PRND, CDH18, ZNF726, RP11-1016B18.1, PCDH15, CFAP74, RP11-111M22.2, CYP3A43, PAAF1, LCTL, RP11-77H9.1, SLC4A8, FAM221A, AS3MT, DRAXIN, SAG, IAPP, MLANA,
SLC36A3, AL049794.1, SLC36A2, RP11-820K3.3, PGBD4, FAM221B, MTRFR, CCNB3P1, SPATA31C1, WDR31, KCNG4, RP5-1000K24.2, SYCP1, VWA5B1, SLC27A5, YWHAQP5, ZNF382, MYOZ3, CTD-2521M24.4, CCDC122, BP-21201H5.1, RBM22P2, SSTR2, RP11-586D19.1, PDILT,
LAMB4, TSPAN10, GALR1, ALG11, CSMD3, LDHAL6CP, ALG14, PABPC1P11, CTC-281F24.3, ZBTB8B, CEACAM22P, RP11-307A17.2, NANOG, NME7, CYP4F8, C12orf60, PPP5D1P, GOLGA6L22, CTC-543D15.1, DRC8, BEND2, NPFFR1, CCDC27, TMEM78, TERB1,
SLC35E3, CFAP299, FTO, MYLK3, C2orf81, TEX35, ZNF850, ZNF774, C12orf76, CTC-539A10.7, SLITRK5, MEIOC, SCLY, ACBD7, SHISA9, CATSPERG, CRYBB2P1, CYP17A1, ZNF716, RNFT2, SLC7A14, GABRB3, P2RX5-TAX1BP3, TRIM73, CFAP251,
ZNF26, SRD5A1, FAM228B, HINFP, GADL1, TCF23, CA14, AP1M1, PLA2G2C, ZNF891, PLA2G4D, ZNF445, CCDC38, AC110926.4, HTN1, FAM227A, TMEM192, SPACA9, MTO1, RGR, USP9YP3, INTU, MCF2L2, ZFP42, PCDHB16,
NCMAP, SLC19A4P, CHST12, KIR3DX1, ZNF557, TMEM213, CACNA1A, WDPCP, SPEF2, PCDHA4, ZNF713, SCD5, HNRNPA1P54, FGF13, ORC4, CHRNB4, PSMD10P2, TCERG1L, OPRD1, CTD-2547L16.3, USP8, TRMT9B, DDX25, CACNG8, OR1AB1P,
ARL10, ASB3, MORN3, LRRC2, ZC3H8, CYB5R5, ZNHIT3, INO80C, PXMP4, ZIK1P1, RPS4XP5, TTC7B, ZSCAN30, MYO15A, PKD1L2, LYRM4, C8orf34, ZNF383, FRRS1L, NEK5, ATCAY, SLC26A8, TMPRSS11B, RP11-169L17.3, SLC29A4,
DEPDC4, SLC22A11, SFXN2, PCYT1B, LRRC37A7P, MGAT4C, SCN3B, FRMPD3, CCDC90B, ZNF670-ZNF695, FLG2, PLEKHD1, KLRD1, RP11-624J6.2, TOGARAM2, ZNF225, SIAH3, CRX, OPRM1, AP4S1, ADAM32, CLN5, LINC02210, CCDC157, LCLAT1,
TRIM72, AOX2P, CRPPA, TCEANC2, ZNF426, SPMIP5, RILPL1, LRRTM4, ZFP14, CCDC144A, ZDHHC15, CFAP221, CCDC144BP, RP11-483G21.3, GRM6, RP11-58E21.1, NKAP, ZNF506, OLA1P3, KYNU, HAP1, CREG2, SLC16A10, TRPM3, NDST3,
TMC2, TCTN1, PCBD2, NLRP8, MYCBPAP, KIF6, ZKSCAN3, SEC14L6, FAM241A, SFT2D3, XRCC2, WBP2NL, AP3B2, ZNF793, KCNA7, EFHC1, SLC24A2, TLCD3B, ZNF583, KIAA2012, MOBP, HDIP1, PATE4, RP11-570L14.1, ZNF492,
FAM153CP, RP11-454F8.2, UNC13C, SLC1A6, WTIP, GLIPR1L2, ZNF431, NWD1, RP11-455G16.1, SLC4A1AP, AP006285.1, AP006285.2, RIPPLY3, EFCAB6, HSP90AB7P, TCAF2, RP11-484L7.2, ATXN3, RPAP2, ZNF527, DOCK8-AS1, CYSLTR1, ST8SIA5, ANKRD20A19P, SRARP,
ADCY2, SCRG1, ACTG1P9, ZNF766, AC063976.7, CNTNAP5, RPS6KA5, MIPOL1, EFCAB12, ZNF480, RNF222, AC074019.2, LYRM7, CFAP69, RPL21P135, PSPN, CA5A, MDS2, OR7D2, CNDP1, TMEM212, CFAP92, RD3, PINLYP, DMC1
